Organism: Aspergillus nidulans FGSC A4
Source: Gene Ontology annotations
Aspect: biological process
Evidence codes: IBA biological aspect of ancestor; IEA electronic annotation

Genes annotated directly (1):
- ANIA_04287 (putative ER to Golgi transport protein (Sly41)): involved in, IBA; IEA

GO term: phosphoenolpyruvate transmembrane import into Golgi lumen
The directed movement of phosphoenolpyruvate into the Golgi lumen across the Golgi membrane.
Identifier: GO:1990536
Parent terms: is a phosphoenolpyruvate transmembrane transport
